Organism: Drosophila melanogaster
Source: Gene Ontology annotations
Aspect: biological process
Evidence codes: IDA direct assay; IEA electronic annotation; IMP mutant phenotype

Genes annotated directly (3):
- Best1 (Bestrophin 1): involved in, IMP PMID:17968025; IDA PMID:18955594
- icln (icln): involved in, IEA
- Wnk (Wnk kinase): involved in, IDA PMID:36318922; IEA

Further genes annotated to more specific terms (3):
Nach, mir-bft, AQP

GO term: cell volume homeostasis
Any process involved in maintaining the steady state of a cell's volume. The cell's volume refers to the three-dimensional space occupied by a cell.
Identifier: GO:0006884
Synonyms: regulation of cell volume
Parent terms: is a regulation of cell size; is a cellular homeostasis
Child terms with annotated genes: intracellular water homeostasis (4)
